Therapeutic Target Database, successful target

Drugs by highest clinical status
Approved: Nivolumab (modulator); Tislelizumab; MK-3475; Pembrolizumab; Cemiplimab (modulator); Retifanlimab (inhibitor); Sintilimab; Dostarlimab
Approved in China: Toripalimab
Phase 3: PDR001 (antagonist); BGB-A317 (inhibitor); Spartalizumab; IBI-308; INCSHR1210 (inhibitor); Balstilimab; CS-1003; Sasanlimab; Nofazinlimab; AK04
Phase 2: Peresolimab; JNJ 63723283; AGEN2034 (inhibitor); JTX-4014; SAR445877; Vudalimab; AZD7789; RO7121661; Lorigerlimab; AK104; M7824
Phase 1/2: MGD013; Cetrelimab; Rilvegostomig
Phase 1: AMP-224 (modulator); BI-754091; MEDI0680; GSK2661380 (inhibitor); PF-06801591; LZM009; Sym021; CC-90006 (antagonist); TSR-042; CBT-501 (modulator); AMG 404; RG6279; BI 754091; SYN125; 609A; APL-501; MGD019; SI-B003; CDX-527; RG6139; MEDI5752; XmAb23104; XmAb20717; ADPT01; IBI318
Patented: Cyclic compound 3 (inhibitor); 1,2,4-oxadiazole derivative 2 (inhibitor); Cyclic compound 1 (inhibitor); Cyclic compound 2 (inhibitor); PMID30107136-Compound-Example15 (inhibitor); PMID30107136-Compound-Example16 (inhibitor); 1,3,4-oxadiazole derivative 1 (inhibitor); 1,2,4-oxadiazole derivative 1 (inhibitor); 1,3,4-oxadiazole derivative 2 (inhibitor)
Preclinical: AUNP-12 (inhibitor)
Investigative: PMID30247903-Compound-General structure25 (inhibitor); PMID30247903-Compound-General structure13 (antagonist); PMID30247903-Compound-General structure22 (inhibitor); PMID30247903-Compound-General structure20 (inhibitor); PMID30247903-Compound-General structure17 (inhibitor); PMID30247903-Compound-General structure14 (antagonist); PMID30247903-Compound-General structure24 (inhibitor); PMID30247903-Compound-General structure21 (inhibitor); PMID30247903-Compound-General structure23 (inhibitor); PMID30247903-Compound-General structure15 (antagonist); PMID30247903-Compound-General structure16 (inhibitor); YH008

Function: Delivers inhibitory signals upon binding to ligands CD274/PDCD1L1 and CD273/PDCD1LG2. Following T-cell receptor (TCR) engagement, PDCD1 associates with CD3-TCR in the immunological synapse and directly inhibits T-cell activation. Suppresses T-cell activation through the recruitment of PTPN11/SHP-2: following ligand-binding, PDCD1 is phosphorylated within the ITSM motif, leading to the recruitment of the protein tyrosine phosphatase PTPN11/SHP-2 that mediates dephosphorylation of key TCR proximal signaling molecules, such as ZAP70, PRKCQ/PKCtheta and CD247/CD3zeta. Inhibitory receptor on antigen activated T-cells that plays a critical role in induction and maintenance of immune tolerance to self.
Class: Immunoglobulin
Synonyms: hPD1; hPD-1; Protein PD1; Protein PD-1; PD1; CD279
Gene: PDCD1
Target: Programmed cell death protein 1 (PD-1)
